CDK5 (cyclin dependent kinase 5)
Homo sapiens, KEA3, PhosphoSitePlus 2021 library

Content: substrates from PhosphoSitePlus

Substrates (90):
- ADD1 (adducin 1)
- ADD2 (adducin 2)
- AGAP2 (ArfGAP with GTPase domain, ankyrin repeat and PH domain 2)
- AMFR (autocrine motility factor receptor)
- AMPH (amphiphysin)
- APEX1 (apurinic/apyrimidinic endodeoxyribonuclease 1)
- APP (amyloid beta precursor protein)
- AR (androgen receptor)
- ATM (ATM serine/threonine kinase)
- AXIN1 (axin 1)
- BACE1 (beta-secretase 1)
- BIN1 (bridging integrator 1)
- CCDC88A (coiled-coil and HOOK domain protein 88A)
- CDK5 (cyclin dependent kinase 5)
- CDK5R1 (cyclin dependent kinase 5 regulatory subunit 1)
- CLASP2 (cytoplasmic linker associated protein 2)
- CLOCK (clock circadian regulator)
- CRMP1 (collapsin response mediator protein 1)
- CTNNB1 (catenin beta 1)
- DBN1 (drebrin 1)
- DCX (doublecortin)
- DLC1 (DLC1 Rho GTPase activating protein)
- DNM1 (dynamin 1)
- DNM1L (dynamin 1L)
- DNMT1 (DNA methyltransferase 1)
- DPYSL2 (dihydropyrimidinase like 2)
- DPYSL3 (dihydropyrimidinase like 3)
- DRD2 (dopamine receptor D2)
- EFHD2 (EF-hand domain family member D2)
- ELAVL1 (ELAV like RNA binding protein 1)
- EPRS1 (glutamyl-prolyl-tRNA synthetase 1)
- FOXO1 (forkhead box O1)
- FZR1 (fizzy and cell division cycle 20 related 1)
- HDAC5 (histone deacetylase 5)
- HIF1A (hypoxia inducible factor 1 subunit alpha)
- HTR1A (5-hydroxytryptamine receptor 1A)
- HTR6 (5-hydroxytryptamine receptor 6)
- HTRA2 (HtrA serine peptidase 2)
- HTT (huntingtin)
- KCNAB2 (potassium voltage-gated channel subfamily A regulatory beta subunit 2)
- KDR (kinase insert domain receptor)
- LMNA (lamin A/C)
- LMTK2 (lemur tail kinase 2)
- LRRK2 (leucine rich repeat kinase 2)
- MAP2K1 (mitogen-activated protein kinase kinase 1)
- MAPT (microtubule associated protein tau)
- MCL1 (MCL1 apoptosis regulator, BCL2 family member)
- MEF2A (myocyte enhancer factor 2A)
- MEF2D (myocyte enhancer factor 2D)
- MYC (MYC proto-oncogene, bHLH transcription factor)
- NDE1 (nudE neurodevelopment protein 1)
- NEFL (neurofilament light chain)
- NFAT5 (nuclear factor of activated T cells 5)
- NFE2L2 (NFE2 like bZIP transcription factor 2)
- NOS3 (nitric oxide synthase 3)
- NR3C1 (nuclear receptor subfamily 3 group C member 1)
- PARP1 (poly(ADP-ribose) polymerase 1)
- PEBP1 (phosphatidylethanolamine binding protein 1)
- PHACTR3 (phosphatase and actin regulator 3)
- PIK3C3 (phosphatidylinositol 3-kinase catalytic subunit type 3)
- PIP5K1C (phosphatidylinositol-4-phosphate 5-kinase type 1 gamma)
- PLD2 (phospholipase D2)
- PMAIP1 (phorbol-12-myristate-13-acetate-induced protein 1)
- PPARG (peroxisome proliferator activated receptor gamma)
- PPFIA1 (PPFI scaffold protein A1)
- PPP1CA (protein phosphatase 1 catalytic subunit alpha)
- PPP1R2 (protein phosphatase 1 regulatory inhibitor subunit 2)
- PRKN (parkin RBR E3 ubiquitin protein ligase)
- PRNP (prion protein (Kanno blood group))
- PSEN1 (presenilin 1)
- PTK2 (protein tyrosine kinase 2)
- PXN (paxillin)
- RB1 (RB transcriptional corepressor 1)
- RPA2 (replication protein A2)
- RPS6KB1 (ribosomal protein S6 kinase B1)
- SEPTIN5 (septin 5)
- SRC (SRC proto-oncogene, non-receptor tyrosine kinase)
- STAT3 (signal transducer and activator of transcription 3)
- STMN3 (stathmin 3)
- STXBP2 (syntaxin binding protein 2)
- TLN1 (talin 1)
- TP53 (tumor protein p53)
- TPPP (tubulin polymerization promoting protein)
- TPX2 (TPX2 microtubule nucleation factor)
- TRIM59 (tripartite motif containing 59)
- TRPC6 (transient receptor potential cation channel subfamily C member 6)
- USF2 (upstream transcription factor 2, c-fos interacting)
- VIM (vimentin)
- VRK3 (VRK serine/threonine kinase 3)
- XDH (xanthine dehydrogenase)
